Set: Bladder Adenocarcinoma
Species: Homo sapiens
Database: Enrichr library DisGeNET
Set type: genes associated with a disease
Resource: https://www.disgenet.org

Genes (9):
FOLH1 PCNA CDX2 ALK EGFR KRAS TP53 CDKN2A EML4
